Organism: Homo sapiens
Source: DSigDB
Evidence: approved drug, PubChem bioassay activity

Targets (5):
- CYP1A2 (cytochrome P450 family 1 subfamily A member 2)
- CYP2C9 (cytochrome P450 family 2 subfamily C member 9)
- CYP2D6 (cytochrome P450 family 2 subfamily D member 6 (gene/pseudogene))
- CYP3A4 (cytochrome P450 family 3 subfamily A member 4)
- HTR6 (5-hydroxytryptamine receptor 6): Ki 0.183 uM

Compound: dapsone
